Organism: Homo sapiens
Source: Enrichr library PheWeb 2019
Set type: genes mapped to variants associated with a trait
Resource: http://pheweb.sph.umich.edu/

Genes (22):
- FOXI1 (forkhead box I1)
- LINC01599 (long independently transcribed non-coding RNA 1599)
- HACE1 (HECT domain and ankyrin repeat containing E3 ubiquitin protein ligase 1)
- PUM1 (pumilio RNA binding family member 1)
- LPAR3 (lysophosphatidic acid receptor 3)
- RP11-1102P16.1
- SOS2 (SOS Ras/Rho guanine nucleotide exchange factor 2)
- FGF4 (fibroblast growth factor 4)
- LINC01588 (long independently transcribed non-coding RNA 1588)
- FUT8 (fucosyltransferase 8)
- CCDC80 (coiled-coil domain containing 80)
- PPARGC1A (PPARG coactivator 1 alpha)
- RP11-127H5.1
- FHIT (fragile histidine triad diadenosine triphosphatase)
- TMEM123 (transmembrane protein 123)
- QKI (QKI, KH domain containing RNA binding)
- SLC8A1 (solute carrier family 8 member A1)
- PTCH1 (patched 1)
- HDGFL1 (HDGF like 1)
- WDR59 (WD repeat domain 59)
- PSG3 (pregnancy specific beta-1-glycoprotein 3)
- TMEM108 (transmembrane protein 108)

Gene set: Missed abortion/Hydatidiform mole
